NAD(P)H dehydrogenase complex assembly
Arabidopsis thaliana, Gene Ontology annotations

The aggregation, arrangement and bonding together of a set of components to form NAD(P)H dehydrogenase complex, which is involved in electron transport from an unidentified electron donor, possibly NAD(P)H or ferredoxin(Fd) to the plastoquinone pool.

Identifier: GO:0010275
Parent terms: is a protein-containing complex assembly
Child terms with annotated genes: NADH dehydrogenase complex (plastoquinone) assembly (8)
Aspect: biological process
Evidence codes: IBA biological aspect of ancestor; IMP mutant phenotype

Genes annotated directly (2):
- CRR6 (chlororespiratory reduction 6): acts upstream of or within, IMP PMID:16648216 | involved in, IBA
- Pnsl5 (cyclophilin 20-2): acts upstream of or within, IMP PMID:19549520

Further genes annotated to more specific terms (8):
- CRR42 (DUF3148 family protein)
- CRR41 (potassium/sodium hyperpolarization-activated cyclic nucleotide-gated channel protein)
- NdhN (oxidoreductases, acting on NADH or NADPH, quinone or similar compound as acceptor)
- NdhM (subunit NDH-M of NAD(P)H:plastoquinone dehydrogenase complex)
- AT5G52780 (transmembrane protein, putative (DUF3464))
- NdhL (inorganic carbon transport protein-like protein)
- AT4G21445 (receptor-interacting protein)
- NdhO (NAD(P)H:plastoquinone dehydrogenase complex subunit O)
